C4orf46 (Homo sapiens): relations recorded in curated interaction databases

C4orf46 interacts with APP (BioGRID) [PMID 21832049]; BLOC1S6 (IntAct/BioGRID) [PMID 32296183]; CDR2 (IntAct/BioGRID) [PMID 25416956, 28514442, 32296183, 33961781]; CDR2L (IntAct/BioGRID) [PMID 32296183, 33961781]; DYNLL1 (BioGRID) [PMID 33961781]; ELAVL1 (BioGRID) [PMID 19322201]; HIF1AN (BioGRID) [PMID 26972000]; HSF2BP (IntAct/BioGRID) [PMID 32296183]; HUS1 (IntAct/BioGRID) [PMID 32296183]; KIF2B (IntAct/BioGRID) [PMID 28514442]; KXD1 (IntAct/BioGRID) [PMID 25416956, 32296183]; PICK1 (IntAct/BioGRID) [PMID 32296183]; S100A2 (BioGRID) [PMID 33961781]; SRPK2 (IntAct/BioGRID) [PMID 23602568]; TFPT (IntAct/BioGRID) [PMID 25416956, 33961781].